# Chronic obstructive pulmonary disease-related biomarkers

Organism: Homo sapiens
Source: Harmonizome dataset GWAS Catalog SNP-Phenotype Associations
Set type: phenotype
Association: gene-phenotype associations by manual GWAS curation
Measurement: genetic association by data aggregation from genome-wide association and other genetic association studies

Genes (15):
- SCGB1A1 (secretoglobin family 1A member 1)
- ATP2C2 (ATPase secretory pathway Ca2+ transporting 2)
- TMEM254 (transmembrane protein 254)
- ANXA11 (annexin A11)
- ASRGL1 (asparaginase and isoaspartyl peptidase 1)
- HLA-C (major histocompatibility complex, class I, C)
- SFTPD (surfactant protein D)
- PSORS1C1 (psoriasis susceptibility 1 candidate 1)
- RNF150 (ring finger protein 150)
- P2RX7 (purinergic receptor P2X 7)
- JAKMIP3 (Janus kinase and microtubule interacting protein 3)
- EYA1 (EYA transcriptional coactivator and phosphatase 1)
- HYDIN (HYDIN axonemal central pair apparatus protein)
- KAZN (kazrin, periplakin interacting protein)
- NTM (neurotrimin)

Link: https://www.ebi.ac.uk/gwas/search?query=Chronic obstructive pulmonary disease-related biomarkers
